RPL19
Homo sapiens, Harmonizome dataset Pathway Commons Protein-Protein Interactions

ribosomal protein L19. Ribosomes, the organelles that catalyze protein synthesis, consist of a small 40S subunit and a large 60S subunit. Together these subunits are composed of 4 RNA species and approximately 80 structurally distinct proteins. This gene encodes a ribosomal protein that is a component of the 60S subunit. The protein belongs to the L19E family of ribosomal proteins. It is located in the cytoplasm. As is typical for genes encoding ribosomal proteins, there are multiple processed pseudogenes of this gene dispersed through the genome. [provided by RefSeq, Jul 2008] (NCBI Entrez Gene Database, 6143)

Link: http://www.ncbi.nlm.nih.gov/gene/6143
Set type: interacting protein
Association: protein-protein associations from low-throughput or high-throughput protein-protein interaction data
Measurement: association by data aggregation

Genes (2162):
TOP1, CDC5L, CSTA, POP1, IRAK1, CYP2C8, GMPPA, PPP1CC, CAD, IFI16, PHKA2, LIMS1, MRPL48, VPS35, PPM1B, DDX46, H2BC17, PLOD3, ATRX, COQ8A, SRPRA, TARS2, RPS9, HADHB, EFTUD2,
FAM186B, RPF2, AUP1, RRP1, SKA3, KCNH2, H3-3A, SRRM1, RPL15, SRM, EGFR, SRSF3, EIF4A1, OGT, ATP9A, SF3B4, DIDO1, ARL2, TUBA1C, PRKDC, SERPINB12, SFPQ, CLP1, UBE2C, MRPS28,
MATR3, DNAJC7, CTCF, SEC31B, RBM15, CDH1, PRKAB2, SEC61A1, CALCOCO2, GABARAPL1, RPN1, FTO, LIG3, SF1, IARS1, ABCE1, ALDH9A1, POLG2, PSMA7, HEBP1, PCBP2, YES1, GTPBP1, PKN1, H2BC26,
SLC3A2, EIF2B4, S100A10, HP1BP3, FAR1, TOMM70, CPSF3, XRCC1, CAMK2D, SETX, GABARAPL2, SYK, HLA-B, DUS3L, GIGYF1, LAMB2, PPP6C, NR2F6, NUF2, IGF2BP1, RPS27, BCAP31, H2BC3, UTP3, H3-4,
H2AC21, RPL8, EIF3F, FAM91A1, SLC25A3, PAXIP1, SMARCE1, HDGF, H2AX, SMARCB1, PYGB, TSR2, ATP1A1, MACROH2A1, EIF4E, TNS2, THOC1, TIAL1, ATR, LSG1, SRP54, NOP14, PSMC4, TBC1D15, RBM25,
ALDH3A2, RPS27A, KRR1, EXOC2, PRKAA2, NUDT16L1, EPB41L5, PAN2, POLE, EWSR1, IRS4, CSTF1, SRP19, SNUPN, MYO6, EIF4G3, RPL10L, OGDH, NAP1L1, VCP, RPS10, DDX1, DNMT1, SLC25A18, ZC2HC1A,
SDHB, TARS1, H2BC13, ASCC2, BSN, H2BC9, DDX39A, RBM8A, CDK9, TTC1, MRPL40, DICER1, IGKC, SCRIB, PPP2CA, DIMT1, PKN2, CPNE1, NAA15, MRPS18C, GTF2B, GLYR1, PDCD10, YWHAG, C1QBP,
FASN, MPHOSPH10, ANXA2, SNRPA, PBRM1, CBR3, ST13, FKBP8, HSPA5, EIF4A3, VPS4A, LRRC15, EXOSC1, MLKL, ARHGEF1, KRT16, SMCHD1, CAND1, ALDH18A1, DHX8, SAFB2, GTF3C1, H2AC20, SNU13, BCLAF1,
HSDL2, CDC40, COX4I1, MAP3K7, KTN1, IGHG1, EMD, SLC25A11, THOC2, EIF4B, PPL, SNRPB2, WDR36, APBB1IP, DEK, RPS13, PRPF6, RAVER1, KRT85, TBK1, CDKN2AIP, LSM12, NUP107, RAB10, ACTN1,
CYFIP2, PRPF19, UBL5, DNAJC10, SSR1, ENO2, UTRN, MARK3, VIM, AMPD1, PRDX4, CAT, CDK2, NOP53, HSPA9, SLC2A1, PSMA2, PRKCSH, PIK3C2A, TUBB2A, YAE1, FLNB, AP3B2, PURA, GNB2,
AZGP1, H2BC12, PSIP1, EXOC1, TSLIG2, WDR11, HK2, H1-2, NMT1, WIZ, DCTN1, MBD3, ARHGAP17, ATP5F1A, PRKACA, EIF3B, RPA3, AFG2B, ATP5F1C, PWP1, TSLIG3C, KRT4, RPS6KA6, SMARCAD1, NUP37,
DDX23, RPL13AP3, POLR3F, SRSF10, PPIA, RIF1, HACD3, EXOSC3, LGALS3BP, MRPS11, CLPX, RPL37, LIN28B, EEA1, PRKCZ, PRKAA1, SLC1A3, MRPS34, TF, TAF9, GNL2, LYZ, NIP7, AGO1, COL8A1,
TWF1, NDUFS7, TCERG1, HPRT1, LUC7L2, ANXA7, POTEE, SMC3, RING1, NFKB1, CCT7, COPA, SV2A, MSH2, ANKFY1, PPIG, PUM2, EEF1A1, AURKB, SPCS1, NOC4L, NSUN5, NELFB, PIM1, NEK9,
TUBGCP3, EPPK1, SACK1H, NCAPD3, FBXO22, PRPF39, TOMM34, KPNA2, SRSF9, LARP1B, PDPK1, LSM14A, RPS7, PHB2, MVP, C8orf33, ILF3, KIF27, MARK4, EEF1D, MBNL1, PPP2R2B, NR2C2, FLCN, DDX47,
DLST, RAB11FIP5, CAPZA1, PABPC3, SREK1, SLC25A6, NAP1L4, SMN2, RPL29, ACTA2, RPS4X, MELK, RPS6, INTS13, MPG, POLR2B, RIOK1, GSK3A, PFKM, SLC1A5, RFC2, SUGT1, HBG2, TCOF1, CAPNS1,
EIF4H, RFC5, ANKHD1, NTPCR, SNRPF, KRT1, RPS15, MRPS22, ARHGAP21, USP10, BCL2L2-PABPN1, TP53BP1, SEC31A, RBM42, KBTBD6, SCO2, DDX3X, NUP214, ABCF1, XPA, POLR3B, DNAH2, CKAP5, MED1, ITGA4,
PRPF8, ARID1A, STOML2, MYBBP1A, NUP160, P4HB, MCM2, ATP1B3, CWC22, PCYOX1, METTL13, MORF4L1, HCFC2, ZNF510, MAP3K11, MCM7, CRNKL1, KIF11, DIAPH3, TFPI, MRPL18, ORC3, PPP2R1A, TRIM28, TUBB,
STK38, RPS6KA4, RPL13, LRPPRC, ATP5MF, DDX42, MAP1B, UBE2Q1, PPP1CA, STOM, AGL, CSDE1, ZRANB2, SLC27A2, CCDC59, TFAM, ITGB4, AKR7A2, IGKV1-5, F7, FXR1, CLTCL1, DHX16, S100A8, POLDIP3,
AP3B1, KPNB1, PCBP1, MAP7, CIRBP, PIK3R2, ASNS, SFXN1, SLC25A5, SNRNP27, RPS21, RPLP0, UBAP2L, NUAK1, IMPDH2, FSCN1, PPP4C, BMP2K, MLLT11, UBTF, RPS23, RPL21, MAPK1, GALK1, ELOC,
RBBP4, SPTAN1, DARS2, CALR, NUDT21, SGO2, TRIM45, XPOT, POLR3A, RPTN, MRPS16, DYNLL1, UTP23, LGMN, NUP93, EIF3A, APOE, INTS14, HNRNPC, CDCA4, ADNP, DBN1, CDIPT, RNPS1, KIFBP,
DPY30, RAD18, SSR3, HEATR1, DDRGK1, PCBD1, TRIM29, LLGL2, DOK7, ATP5ME, PSPC1, MICU2, SCAF1, HSPBP1, STK10, PAFAH1B3, HNRNPA0, SMC4, RRBP1, YBX1, ACTL6A, ACP1, CACYBP, ALB, SAMHD1,
DDB2, RPL4, SEPTIN9, SRSF2, SYMPK, RPL10, GPC4, USP7, DHX30, DIS3, KRT80, ATP2A2, RANBP6, THOC6, SUPT16H, SDAD1, TENM3, KARS1, CUL2, CPSF7, KIF21A, STUB1, TMEM214, HIRA, H2AZ2,
U2AF1, LGALS7B, SLK, TPI1, GART, KRT13, RPS27L, CELF1, HSP90AA1, RPL35A, CARM1, RPS28, DCD, LYPLAL1, SSRP1, MGME1, PHGDH, PNP, MTHFD1, KRT18, KIF2C, TUBA4A, KRT75, PHF5A, PRKAB1,
HIP1R, GLA, NRF1, PCCA, LRRC47, AFG3L2, RPS19, TUBB4A, PNPLA6, PRPF31, CLTC, ATM, UBE2NL, ENO1, MAGT1, ACO2, THRAP3, TSLIG3B, FEN1, MYH9, AKAP8, VAMP8, C3, WDR33, NOC3L,
RPL38, COPG1, BYSL, WBP2, ARHGEF12, TOE1, SF3A1, EIF2AK2, ACOT9, UBE3C, PARP1, CSTF3, KRT6A, TUT4, GNB4, LARP4B, RPS6KA1, VPS33B, WASF1, COL17A1, DMAP1, MSN, NSUN4, RBBP7, NELFE,
RPL14, ARF1, RPP38, RPL3, TAGLN2, HSPH1, H2BC1, COX6C, MEMO1, H2BC5, MRM1, NDUFA13, ACTR1A, GUCY2F, TRMT6, GDF15, PKP1, EIF1AX, NEDD8, EPN1, KRT7, TBL2, NR2F2, HSP90B1, PRKCA,
CANX, DDR1, UCK2, VAT1, DDX56, CYCS, CTPS1, AZI2, STAT3, BCAS2, ESR1, KRT78, YWHAQ, CCT3, RPS3, TSG101, GARS1, SYNE1, PSMC5, ALDOC, GNB1, EIF5B, JUN, ATP5PO, CDK12,
ACTG2, INTS3, CDC73, SF3B1, UCHL5, ARRB1, TUBB4B, ARHGEF11, ARCN1, GABARAP, DHRS7, SYNCRIP, U2AF2, STIP1, PYCR1, RPS12, WEE1, MRPS15, LMNA, YARS2, CSE1L, PRPH, TP53, TRMT112, ZNF346,
EPB41L1, MAP2K3, AARS1, S100A11, PTGS2, UNC45A, PLS3, EIF3I, FHOD1, NUP188, HCFC1, POLDIP2, NARS1, CBX3, ESYT1, HNRNPK, G3BP2, MGMT, BSG, RPL36A, SNRPA1, ACACA, ZNF326, EXOSC7, NOB1,
ACTN4, NOLC1, RPL26L1, RPL18, PRMT1, GRPEL1, BUD31, RTCB, STK3, LRP11, COA6, COASY, TRIM56, HNRNPAB, ZFR, NAA38, DNAJA1, WDR62, TM9SF2, ZCCHC3, TUBB1, POLR1A, HSPA4, ARHGEF2, ATP1A2,
EPS15L1, HBS1L, NCLN, EXOSC9, SIRT7, LDHAL6A, RPL22, AGO2, UHRF1, ITGB1, CTSH, EEFSEC, BUB1B, HNRNPA2B1, AUH, ATAD3A, VARS1, CSNK1A1, MYO18A, TMED10, ACOX1, PGRMC1, ECPAS, CORO1C, ALG1,
SENP3, PI4KA, SLC25A10, HSP90AA2P, SUB1, XPO6, BUB1, SERPINB3, AIMP1, FARSA, H2BC15, TOX4, HNRNPH3, DDX41, RARS1, CTTN, IK, CWF19L1, METTL16, DHRS7B, NOP56, ERH, SPTBN1, APOBEC3C, METTL17,
LUC7L3, RNASEH1, PLEC, SEPTIN7, MRPS18B, EXOSC5, CDSN, DEPDC7, SRSF5, PLRG1, MLEC, QPCT, MRPS14, DGKZ, SRPK1, ZMPSTE24, EPB41L2, SKP1, ARF5, PPIL4, RAB1B, MRPS27, EXOSC4, NIPSNAP1, HSPB1,
COPB1, ESRP2, NUFIP2, ESF1, CHCHD6, SF3B2, ATP5MG, SNRPG, NSF, SRSF4, SRP68, EEF1E1, NDUFA8, KRT14, NARS2, RTRAF, PPP2R1B, DLX4, RRS1, BAG4, DST, VASP, CENPF, PIP, WAPL,
CHCHD3, EIF3L, MAD2L1, NAT10, PARP2, TPM3, ICAM1, MAGOH, RAB33B, STBD1, MLF2, LYAR, RPL7A, ASF1A, RPS6KA3, EPRS1, EPS15, PSMD9, TMOD3, SRSF11, SHOC2, PWP2, NOP58, ITGA5, PSMB1,
PRKCD, CHEK1, CFL1, PRDX1, RPLP2, RAB1A, GM2A, FAU, EIF3K, RASAL3, VAMP3, APOBEC3B, RCN2, SIK3, LANCL1, PHB1, SNRPD2, SPCS3, PCF11, GYG1, GRWD1, ACOT8, TEFM, MRPL16, HARS2,
SEC23A, CEPT1, UQCRC1, RPL27A, MAGOHB, SLC25A13, NUP153, BOLA2, HELLS, TMPO, POLR3E, CHMP2A, POGZ, TRA2A, DDX20, PDIA3, RPA1, SAR1B, FANCD2, RAB7A, FER, YTHDC2, MET, SEC22B, COX5A,
SKA1, H2BC14, ARF4, PGAM5, VCL, QARS, GSTP1, WDR5, HAT1, RPS4Y1, MICU1, HM13, TAB1, IGHM, ANP32A, H3C2, MRPS5, HYOU1, IMMT, SNRNP70, INTS12, MAPK8, SNRPE, TRMT61A, SIK2,
ALYREF, POLR3C, PDIA6, TTN, SF3A2, LARS1, PARP4, S100A9, AP1G2, ACTG1, MRPS12, PRPF3, ACADM, STAG1, FUBP3, EP400, SPR, EEF1G, GPC6, ERI1, RACGAP1, OSBPL8, H2AC25, WDR77, TOP2A,
AGFG1, RPL7, SNRPC, PGAM2, TFRC, MRPL9, VCAM1, RNMT, DIAPH1, MPP2, H2AC4, DKC1, CDC16, MAIP1, HSPD1, SEC11A, COLGALT1, H1-1, IGHG2, PDHA1, RDX, OXSR1, PRKCI, TAOK1, HDAC6,
ELOB, PYCR3, DPM3, TNPO2, PFKP, H2AC13, PPP3CB, ATP5PB, AFDN, SEPTIN2, HADHA, PGRMC2, ALKBH7, YBEY, FKBP4, IPO9, YME1L1, TNK2, HDAC2, IMP3, ACIN1, H2BC12L, LARP4, DGAT2L7P, CALM1,
PXN, INTS1, BAG2, NDUFA2, PABPC1, ETV6, CPT2, SOX15, PIN1, HMGB1, TMEM109, AGBL1, WDFY3, TOMM22, EEF1B2, SCYL2, MAGED2, PATL1, KRT19, CRKL, ELAVL1, GSN, SUGP2, RPL26, RUVBL2,
PAICS, COX11, ATP5MK, DECR1, STAU1, PCCB, RFT1, RPS19BP1, CNOT1, SACM1L, MTFMT, H2AC1, RAP2B, PC, CCT2, STK33, WDR18, RPUSD2, TMEM33, MARK1, DNAJA4, ETF1, BCL7C, NIPBL, SSB,
PPP1R12A, RPL24, RBM3, PRMT5, TIMM10, PMVK, DLAT, HNRNPH1, KMT2D, DLD, WASF2, MYH10, H2AC19, HSPA7, PSMC6, DBR1, PSMB4, CAMKK2, LETM2, OLA1, ATP5F1B, SCAMP3, DNM1L, CCDC124, CASC3,
AQR, HIP1, KRT6B, SUPV3L1, VDAC2, POLR1C, BRIX1, PCMT1, MYL4, RBM22, NCAPH, ZNF787, PRKAG1, PLOD1, RPL34, POLRMT, API5, LDHA, ADAR, HSPA6, PSMD2, TUBA1A, DSP, RBM45, KRT77,
PKP3, UBA52, PTRH2, CLTA, DYNC2H1, SMARCC1, S100A7, STRBP, RPL12, ALDH2, TOR1AIP1, MCM6, RBM26, TOP2B, GPATCH4, SPATS2L, RBMX, ZNF638, ILK, PEG10, PDHB, POLR2H, ORC2, PAK1, KRT33B,
LEO1, DGKE, TGM1, SRSF1, RFC4, DSG4, RPL30, CTNND1, CCT5, RBM7, FBXL13, H1-10, MIDEAS, DOCK2, TRIP12, EXOC3, PRPF38B, MACROD1, MOGS, RANBP1, DCTN2, CAMK2G, SARS1, LIN7C, H1-5,
VPS13D, GAPDH, BAZ1A, NAT1, HSPA12A, RPL36, ATP5PF, H1-3, LSM2, DNM2, PAIP2, FLII, PTBP3, PSMC1, RARS2, MTA2, BTAF1, EXOSC2, YTHDC1, MAPK14, PPM1A, MOV10, NOMO3, MCM3, CSNK1A1L,
ECH1, ALDH8A1, GNB1L, ATG16L1, DOCK1, LSM6, PACS1, DNAJC13, WDR6, DDX6, FLOT1, KDM1A, EIF6, DNAJC11, DPF2, MYO1B, UPF1, STAT2, PAK1IP1, GTF2I, POLR1G, XPO1, EEF1A2, MRPS9, MDM2,
G3BP1, MARS1, TAF12, UTP14A, ATXN10, PKM, EPDR1, RPL5, AP2A1, GRSF1, AHNAK, GNAI3, GRB2, KRT71, RAB15, HBE1, BAX, NIF3L1, PSMD3, CHLSN, KRT5, TUBA1B, DYNC1I2, FMR1, DHX9,
HNRNPR, PNKD, CHD8, HNRNPUL2, H2AC6, RANBP2, MRPL12, H2AC14, GTPBP10, RAD23A, HNRNPL, NOM1, RNF2, SMARCA5, GCN1, TRIP13, DYNC1LI2, RPS29, CCDC47, LSM7, PAK5, HSP90AB1, KRT82, FYTTD1, PDLIM7,
INTS10, RPL17, AK2, DYNC1H1, PRDX2, CTSD, RPL37A, RCOR1, NUCLEOLIN, NOMO2, RPL18A, SRPRB, TMEM160, CAMSAP3, GVINP1, RRP1B, HSD17B10, DDB1, TRIM21, IGHA1, PSMB5, LBR, CPNE3, H2AC7, LAMP1,
HTATSF1, MAX, NCOA7, SRPK2, NSMAF, YTHDF3, SMARCD1, RPS26, RPS16, EIF3G, ZCCHC8, RFC1, ATP6V1G2, ZNF512B, DNAJB1, TMC1, WDR45B, RPL32, AHCY, MARCKS, RBM27, HBG1, PUS1, TNRC6B, PPP2CB,
TIA1, PCM1, ABCF3, DDX55, YARS1, SMARCAL1, TTLL12, CDK4, LMAN1, RBMXL2, NIBAN2, GTF3C2, ACSL5, EBNA1BP2, DHX57, GSDME, CTNNA1, DNAAF4, ZC3H4, PDE4D, NQO2, RPS11, IGSF8, PSMB6, ARHGEF6,
ZC3H15, ITSN2, FERMT1, EDC4, RBBP6, FERMT3, SMAP1, CCDC88C, CAPRIN1, H3C15, EIF2AK4, TUBB6, SERBP1, ZC3H11A, CYFIP1, AP2S1, YTHDF2, MCM4, NACA, PSMA3, ACAT1, CPSF4, SLC37A4, CMAS, SRP9,
ATP5F1D, H4C6, EIF5A, YWHAE, RBM4B, ACTC1, POLD1, NDUFA5, CYB5B, CDC42, HDLBP, UBL4A, CDK1, RAC1, DYNC1LI1, ESYT2, RRP12, ANXA1, STON2, LETM1, RPS18, DUT, PSMD11, STAT5B, CHD7,
MKI67, MAZ, USP48, CLIC1, RAN, PFDN2, SRSF8, GTPBP4, LDHB, KRT76, AGRN, AP1B1, PSMA6, KEAP1, NOP16, RAB14, DSC1, RPL6, ZC3HAV1L, KRT31, TJP1, GEMIN2, SLC25A4, SLC25A12, DDX17,
CPSF2, IGF2BP3, CLPB, BZW2, MSH3, SNX3, SERPINH1, SMARCA2, EZR, UBE2N, CHERP, RAMAC, MYH14, PNN, YWHAZ, ACTR3, ADAMTSL4, FAM120A, LAD1, C18orf32, FUS, DAP3, FLNA, ABCD3, PDCD6IP,
SQSTM1, SDHA, EIF3E, PPP1R10, PIGK, H2BC18, RAP1B, TECR, EPB41L3, PCNA, NONO, HNRNPM, ARL8A, NSUN2, FNIP1, COPS5, MMS19, SAG, DHX36, SDF4, ZFP91, NKRF, RCC2, SSBP1, MRPS23,
PUM3, DNAJB11, DNAJA2, MRPL22, GNB3, CSTB, TCP1, TMEM205, SART1, CHD1L, COXFA4, CSN2, DDX18, CHTF18, RBM39, FLG2, RPS5, RANBP9, LLGL1, CAVIN3, RO60, COPG2, COX17, R3HCC1, AFG2A,
RPS17, GSPT1, PRH2, DDX50, PTPN11, SERTAD4, POTEF, TRUB1, SRSF6, QKI, GP1BB, RBM10, PEBP1, GULP1, AIFM1, CHD4, MPO, ARFGEF2, KHSRP, SEC24A, TIMM23, DAD1, NOP10, RAD21, C19orf53,
HPSE, NDUFS3, KRT2, PPP2R5C, TANK, SLC25A22, ARPC3, MRPL41, PPT1, ATAD3B, TSR1, PPIH, SND1, BMS1, MACF1, KLF16, EHHADH, HSD17B12, EHD1, AAMP, RAB3GAP2, MAPKAPK2, KTI12, YWHAB, TRMT2A,
SNRPD1, LMAN2, SRP14, PTBP1, MRPL11, XPO5, SUPT5H, TBL1XR1, ANKRD17, ACACB, MYL6, ACTB, ISG20L2, TDRD5, HK1, COPB2, MRPL19, HNRNPF, NXF1, IPO7, MAP2K2, HSPE1, HNRNPA1L2, TMED2, SFN,
HNRNPU, RANGAP1, ANK2, ERLIN1, PPA1, VDAC1, HNRNPDL, DRG1, TLN1, EIF2S2, RSL1D1, ARSB, NDUFAF4, DDX24, CHCHD1, STMN1, PSMD13, KIFC1, CDC27, ACTR1B, PABPN1, RPSA, M6PR, GNA14, RPL13A,
FTSJ3, H1-4, RUVBL1, SLFN5, ARPC4, EIF3H, RCBTB1, DDX5, CCDC85C, PFN1, STRAP, APOB, ASF1B, POLR2D, SEC24C, ANXA4, SART3, PSMB2, PSMD5, GPI, NDUFAF3, KHDRBS1, VAPA, CALML5, LIMA1,
NCOR2, CAPN1, CHMP4B, DHCR7, MDN1, EIF5A2, LMNB1, CPSF6, RAE1, PSMC3, THEM6, INTS15, HNRNPH2, KRT17, PRRC2C, KRT32, EPB41, XRN2, GOLGA7, PSMD1, HMGB3, ILF2, SGPL1, NCAPD2, HEXIM1,
DDX54, RAB39A, EIF3D, USP39, NUP155, CUL1, H2BC21, SF3A3, LSM3, HSPA8, KCTD12, MYO1C, NQO1, NDC80, PPIL1, SEC24B, SRP72, LONP1, CYP4Z2P, RPL23A, GRB7, RBM19, DOK1, PRPF4, RPA2,
DHCR24, GATAD2A, ATG7, NPM1, CYB5R3, NOP9, FXR2, DDX19A, RPL10A, NELFCD, PUF60, LRRC59, KRT15, EIF3C, NAPA, CAMK1D, XRCC5, IST1, ZNG1F, MYO1D, PTCD3, NUSAP1, RAB21, MED4, IQGAP1,
TNPO3, SPTLC1, ACTA1, CNP, CAVIN1, RPL28, PTK2B, DIS3L2, RAB6A, SEC23B, MYL1, FANCI, CCAR1, TAF1, PTGES3, POLR2E, RPS20, POLG, TTC9C, GLRX3, MDH2, UBA5, NBN, RPL23, MAP3K1,
STAT1, CPSF1, DDX28, SMC2, SLC16A1, GSTK1, DNAJC9, NUP210, HBA2, CCNB1, EXOSC6, EIF4G2, RAD50, COPS3, GTF3C3, ECE1, SNRNP40, KIF2A, FARP1, DDX19B, TNK1, POLR3D, SRSF7, TTBK2, FGFBP1,
YY1, NOA1, CUL3, SON, CAPZB, EPS8L2, BZW1, BUD23, SMARCC2, ANAPC1, PLK1, PIK3R4, EEF2, UBR4, AP2A2, PUM1, SSR4, PSD4, NCBP1, LAMA5, DAZAP1, CHTOP, RAB5C, CUL4A, NIPSNAP2,
LARP1, ATXN2L, MTPN, SNRPD3, EIF4G1, BCKDHA, RBBP5, KIF4A, SLTM, TRA2B, TSLIG3A, ESD, SEC11C, SLX9, XRCC6, PARVB, LSM14B, COPS6, LRWD1, TIMM50, TPR, RACK1, KRT10, RAC2, RPL11,
DDOST, TUFM, LRRC40, HSD17B4, CSTF2, MSH5, TFB2M, FASTKD2, EEF1A1P5, YBX3, GAR1, BLM, IKBKE, PRDX3, LUC7L, KRT6C, DDX27, VSIG8, CCT8, BUB3, LAS1L, ASPH, UQCRC2, PRKAG2, HSPA1L,
CCT6A, THAP11, EMG1, PES1, EXOC5, CNN3, PSMA4, MAP2K7, MCCC1, PSMD6, PRDX6, GSK3B, RAB11A, PAK4, GYS1, NCCRP1, IPO5, UTP18, SNW1, MLH1, UBC, NCOR1, RPLP1, CHUK, SYNJ2BP,
NDUFS1, TTK, RPS2, CCT4, ASAH1, MAP3K14, BRI3BP, TERF1, GFAP, MCF2L, DSC2, LDLRAP1, ADD3, RBM17, NFIC, PSMD12, ZC3H14, U2SURP, JUP, TNPO1, POLR2I, CD2AP, GNL3, ME2, SHMT2,
SYNGR1, IGF2BP2, FBL, SLC25A1, RPS6KB2, EPHX1, PPID, DDX39B, ZC3H13, LGALS1, TMED9, RPL35, MRPS2, NUP133, MTDH, DSG1, UBE2M, RPL36AL, CDK13, RBM14, AHSA1, RPL31, SMC1A, GANAB, CDC23,
CBL, SHROOM3, MTREX, PARVA, CKAP4, MAD1L1, ZYX, ERLIN2, RPL7L1, POLD3, ACTR2, AP2M1, POF1B, KRT81, RBM34, CKB, RPS24, SNRPB, ATG4B, TBC1D2B, NUDC, RECQL, POLR2A, CNBP, ANLN,
RECQL4, KRT35, LRRK2, HSPA1B, ATIC, SRRM2, AP2B1, PPIE, AURKA, LACTB, SF3B5, TAF15, GOLGB1, UPF2, LUZP2, TBKBP1, SPCS2, MYC, HLTF, NUDT1, PLCD3, PDCD6, TUBG1, SCAP, MCCC2,
CWC15, GEMIN4, RTCA, CCDC86, NDUFB4, GEMIN5, DHX15, GMPS, CHP1, EXOC4, TFG, UBB, PSMC2, VRK1, APRT, SERPINB2, BLVRB, PGM3, AAK1, SEH1L, HDAC1, KIDINS220, H1-0, RPS15A, STK4,
H2BC11, HSPA4L, ABHD12, KRT3, LIN7A, CDK2AP1, PGK1, ARRB2, NUP88, RPS8, CUL5, TARDBP, PDXK, HRNR, TXN, HNRNPA3, VTN, UNC80, HNRNPD, KRTCAP2, CPT1A, SERPINB4, MRTO4, MRPL15, NEDD4,
IGF2R, RCC1, SDCBP, MYOCD, CAPG, NOP2, COPE, PICALM, SNRNP200, PRP4K, PDIA4, TUBGCP2, TMX1, GID8, SERPINB13, IRGQ, CCDC9, EXOSC10, TRIM25, HMGA1, ULK3, CEP250, SPIN1, HNRNPUL1, KRT8,
ROCK2, PSMA5, UFL1, RFC3, TUBA3E, MIF, PRKRA, BABAM1, MRPS26, INPPL1, H2BC7, GTF3C4, H2AC12, MTHFD2, SLIRP, XAB2, MRPS17, BRD8, NUMA1, FUBP1, MRPS7, KRT73, POLR2C, NUP205, ATG3,
GOLGA2, SPIN3, EHD4, PYM1, MRPS31, CLPP, DDX21, VTA1, PSME3, PTPN23, ARG1, SRRT, ASCC3, PELP1, FARSB, MCM5, KLB, PRSS1, CDK3, MSH6, GAK, CDK7, PFN2, NME1, TNIK,
TUBA3C, HMGB2, GPRC5A, ACTBL2, AKAP1, NBR1, HBZ, S100A16, RAB35, LYPLA1, NACC1, SEC61B, CSNK2B, DPM1, MYO15B, AIMP2, RALY, THBS1, CLTB, RPS3A, MARK2, ARAP1, SKA2, DARS1, MRPS35,
KPNA1, TEX10, TRAP1, RBM4, MRE11, UBE2L3, FIP1L1, TUBB3, DDX3Y, KRT24, PNO1, RPS14, PYGL, CTSA, SAP18, SURF4, CHD3, SF3B3, PABPC4, EXOC7, IQGAP3, RPL27, CSK, ACSM3, HNRNPA1,
ENAH, MORF4L2, TGM3, PRPF40A, CRYBG1, KRT9, IDS, NCAPG, ACLY, RPN2, PSMA1, CENPV, RPS25, CSNK2A1, EIF2S1, PSMD4, POFUT2, H2AJ, KYAT3, MYL6B, MOB1A, FAM162A, FLNC, EIF2S3, CCNT1,
ZC3HAV1, SRSF12, PPP1CB, RBM28, EIF3M, ATP5PD, MAP4, GTF3C5, NOC2L, CBS, SMARCA4, GATAD2B
